Organism: Homo sapiens
Source: Harmonizome dataset DISEASES Text-mining Gene-Disease Association Evidence Scores
Set type: disease
Association: gene-disease associations from automated text-mining of biomedical literature
Measurement: association by text-mining

Genes (88):
ARB2A INS IGFBP7 ALB NOS3 VWF PPBP EDN1 AGER MIR27B CDC14A SOD2 FOXD3 FN1 ACE HP HPR VCAM1 OR10A4 AOC2 AOC3 ICAM1 GPD2 DECR1 TGS1
HBA1 OSBP HBA2 PBX2 UGDH STAB1 DDOST SELE LTBP1 MAP3K12 IGF1 TGFB1 MAPK7 ITGA1 EDN3 AKT1 CAT UTS2R OGT SPRED1 THBD AKR1B1 BLVRB F3 SERPINC1
RUNX3 APOB AP1M2 SERPINE1 PCYT1A CCL2 ARL6IP5 OLR1 AP2M1 GPX1 ACSL1 KLF2 CADM1 ANGPT2 ARHGEF12 MMP2 HAS2 S100B ARRB2 GPX5 F8 GPX4 PTGIS MGAM MIR21
RNASE1 SLC8A1 MMP9 CAPN2 MSX2 CYBB GAS6 SELP S100A6 GAPDH APOE NPPC IGFBP5

Set: diabetic angiopathy
